Gene list: MP_EDEMA
Species: Mus musculus
Database: MSigDB 2026.2.Mm, Mammalian Phenotype Ontology
Description: an accumulation of an excessive amount of watery fluid in cells or intercellular tissues
Exact source: MP:0001785

Members (608):
S1pr1, Cacna1s, Prdx6, Tbx4, Sugp1, Csnk2a1, Myo9a, Trp73, Actg1, Nr5a2, Gnas, Adgrg6, Tns2, Ube4b, Map3k20, Slc13a4, Adam19, Cep20, Ntf3, Hlx, Atp2a2, Ace2, Svep1, Pbx1, Ccdc186,
Numb, Rapgef1, Cnnm2, Ggnbp2, Epor, Ptger4, Slc4a11, Ahr, Rnf7, Tent5c, Zmynd10, Efnb1, Hacd1, Erf, Alg10, Ripk1, Chd2, Ptgds, Ift140, Rad23b, Ptpn11, Hmgxb3, Pkd2, Ybx1, Smg9,
Slc8a1, Foxc1, Ep300, Spag17, Sh3pxd2a, Mapk7, Sass6, Ncor1, Parva, Xpa, Ctrb1, Kat6a, Dbnl, Vps36, Unk, Tdg, Bag6, Robo2, Ift52, Foxm1, Slc25a20, Abi1, Gjb2, Wdr35, Pcnt,
Adipoq, Pigq, Ate1, Cilk1, Nosip, Styxl2, Hoxb4, Myl7, Lmna, Setd2, Lhx2, Wt1, Jmjd6, Ewsr1, Top2b, Pja2, Anapc15, Cdh5, Cfap53, Pkn2, Clu, B9d2, Birc6, Mmachc, Fbn2,
Pak1ip1, Osr1, Itgb4, Nat8f5, Zfp503, Six1, Wasf2, Set, Ipo9, Ltb4r2, Samd1, Snx27, Chrnb1, Fkbp1a, Epcam, Gbe1, Rictor, Rad51d, Sufu, Nmnat2, Polb, Bpnt1, Cnot9, Usb1, Tgfbr3,
Ptpn14, Wdfy3, Rb1, 2700049A03Rik, Creb3l2, Ramp2, Rybp, Disp1, Lztr1, Slc40a1, Ptov1, Dhrs3, Nt5e, Clec1b, Cdk13, Dsg4, Egfl7, Sptbn1, Wbp11, Atg16l1, Cxadr, Myocd, Mbd6, Pecam1, Cir1,
Ywhaz, Zfand5, Mb, Pnn, Pfdn5, Baiap2, Ddx3x, Fuz, Galt, Hacd2, Wdcp, Ccm2, Rasip1, Cyrib, Ctsa, Ints15, Syk, Fkrp, Esrp1, Flrt2, Bag3, Megf8, Zfpm1, Ptpn6, Fgfr2,
Slc20a2, Bmp10, Ttn, Aurkb, Sox4, T, Asah1, Psph, Tedc2, Chd7, Fermt3, Kras, Epo, Cdkn1c, Tmem131, Abca12, 4933427D14Rik, Relb, Arpc1a, Fcgr2b, Raph1, Sptan1, Nphs1, Sirt1, Gnasas1,
Dnm1l, Naa50, Cd151, Naca, Timp3, Casq2, E2f3, Dusp1, Prg4, Kmt2a, Cplane1, Nkx2-5, Mks1, Cdh2, Flna, Lpar4, Slc1a2, Bcr, L3mbtl3, Coro1c, Pibf1, Wnk1, Atp7b, Prrc2b, Sc5d,
Ephb4, Pdgfra, Tbx2, Slc25a1, Med13l, Tal1, Mybphl, Stt3b, Arpin, Casz1, Calcrl, Adam17, Ids, Pign, Tctn3, Tulp4, Eya4, Mycn, Plat, Man2c1, Stxbp1, Ptges, Strn3, Tbc1d32, Inpp5e,
Ctbp2, Crim1, Dnah11, Myh8, Tmem107, Xpo4, Dpf2, Zfp462, Gjc1, H13, Cav1, Ccbe1, Ssr1, Tulp3, Rap1gds1, Nsa2, Kctd5, mt-Co1, Adcy9, Nfatc3, Pla2g3, Zfp260, Aqp4, Ngf, Pdgfc,
Pip5k1c, Tgfb1, Kdm6a, Srgap3, C2cd3, Gne, Col2a1, Clint1, Gli2, Btaf1, Mir1a-2, Mrtfb, Fzd4, Pdzk1, Map3k4, Cdk4, Crk, Arid1b, Fgd1, Ryk, Stat1, Dll4, Fgfr1op2, Champ1, Hey2,
Dpp4, Cep135, Chrd, Jarid2, Pknox1, Foxf2, Ece1, Ssr2, Rit1, Pierce1, Cbfb, Sharpin, Exoc3l4, Dph1, Hhat, Tm9sf3, Neu1, Zfpm2, Nodal, Atp1b1, Cyfip2, Rcn3, Atp11a, Igf1r, Ttl,
Laptm4b, Tmem216, Ptgdr2, Cand1, Enpp2, F2r, Traf6, Nf1, Adamts6, Uggt1, Dock1, Prox1, Tie1, Bicc1, Pdlim3, Cep83, Flt4, Tbk1, Dnmt3l, Mlc1, Adm, Usp1, Foxp1, Sympk, Zeb1,
Cfl1, Fasl, Galc, Vegfa, Sfmbt2, Med31, Shox2, Dynll1, Has2, Eef1d, Tgds, Kmt2b, Pkd1, Nprl3, Epha3, Ago2, Aplnr, Smarcd2, Phgdh, Plec, Brap, Mapk6, Map3k7, Dhcr7, Tll1,
Npr1, Mib1, Col4a2, Slc35d1, Cop1, Pgap2, Prdm6, Apela, Fgf8, Myog, Tdo2, Bmi1, Fas, Jup, Dnaaf2, Adamts3, Fbxw7, Hira, Det1, Cep164, Sox2, Mecom, Gm5544, Cluap1, Flvcr1,
Il6st, Ptgs2, Ptprb, Runx1, Ptpn12, Rnaseh2b, Ift57, Gjb3, Tcf7l1, Faf2, Hepacam, Spty2d1, Nsun2, Dzip1l, Rdh10, Arf6, Invs, Memo1, Foxc2, Zfp91, Tbx20, Igf2r, Degs1, Tmem100, Rgl1,
Itgav, Eif4enif1, Zap70, Mymx, Rock1, Elavl1, Rasa3, Ift172, Adtrp, Fgb, Npat, Hpgds, Brd2, Erg, Ptger3, Tbx3, Setd5, Prmt7, Pccb, Inpp5a, Dlx3, Aip, Vegfc, Cd14, Pdpn,
Morf4l1, Gja1, Rpl10a, Tlr4, Tm2d2, Ranbp1, Kifbp, Eng, Ift46, Lrrc8a, Zfp710, Xpnpep1, Ltb4r1, Traf7, Ubxn2a, Smo, Nfatc1, Nek8, Ptk2, Kif7, 4933434E20Rik, Gorab, Pnpla2, Sox7, D930028M14Rik,
Pam, Rev3l, Hmox1, Pygo2, Pth1r, Nog, Pard3, Gys1, Copa, Pcbp2, Nabp2, Mrtfa, Bloc1s6, Por, Ryr1, Plvap, Vac14, Stag1, Ncor2, Trim45, Tuba1a, Snx3, Nos3, Mia3, Maf,
Ngfr, Fbxl5, Chtop, Rb1cc1, Grk2, Scx, Grb2, Acvr1, Rpgrip1l, Cflar, Nfat5, Tm2d3, Fbxo42, Nfkbiz, Slc4a4, Tcea1, Bicra, Tab1, Atmin, Gli3, Casr, Abca5, Col27a1, Mme, Msi1,
Kif3a, Ptges2, Gxylt1, Cep97, Slc12a5, Cited2, Tpm1, Foxh1, Nlrp6, Angpt2, Tbx1, Arid2, Glrb, Fgf15, Sox18, Ppp1r13b, Gata4, Notch2, Il17ra, Rbm45, Hand2, Pdgfrb, Traf3ip1, Hhex, Mmp9,
Sos1, Psen1, Aff4, Rab34, Opa1, Cnr1, Dlg5, Srsf10, Pkd1l1, Cxcr4, Hoxa13, Arhgap31, Upk1a, Pskh1, Szt2, Dnmt3b, Ighmbp2, Smad7, Myb, Eif4b, Slc39a8, Intu, Ehbp1l1, Atp13a1, Commd9,
Flg, Dync2li1, Morc2a, Podxl, Jun, Nup133, Tsc1, Tfrc, Kctd3, Myh10, Rai14, Dnal1, Bloc1s2, Mllt10, Actn4, Tbx5, Bbs1, Sstr4, Tbxa2r, Pdgfb, Smad5, Zmym2, Inpp5d, Fah, Tmem115,
Gfi1b, Slc38a2, Fes, Pkp2, Dync2i1, Tcf21, Rxra, Pkdcc
